Organism: Candida albicans SC5314
Source: Candida Genome Database phenotype annotations

Genes whose perturbation gives this phenotype (2):
- SPF1 (ion-transporting P-type ATPase): null, homozygous diploid, classical genetics PMID:22745267
- TFP1 (H(+)-transporting V1 sector ATPase subunit A): null, homozygous diploid, classical genetics PMID:25220074

Phenotype: metal resistance: decreased (calcium(2+))
Parent terms: is a metal resistance: decreased
